Set: SK-OV-3
Species: Homo sapiens
Database: Enrichr library DepMap CRISPR GeneDependency CellLines 2023
Set type: genes whose CRISPR knockout reduces the fitness of a cancer cell line
Resource: https://depmap.org/

Genes (153):
CWC25, PTK2, FAR2, AMY2A, CLDN19, UBE2S, GGNBP2, TMSB10, EEFSEC, RASA4, PNISR, RSAD1, ATXN10, EGLN1, TACC3, KIF18B, TRIM43, PRPF39, NIPBL, SMARCC2, PRAMEF18, NUP35, CSH2, HAO2, TPRKB,
HNF1B, H3C11, ERBB2, BRD2, KLF17, H2AC25, FOSL1, EPOP, SPMIP6, CCDC43, PRDM10, NME2, TCERG1, HNRNPA1, ALX3, GOLGA8N, NCKAP1, RNF31, CNIH4, HAP1, CTAGE9, OR6C6, DIDO1, PNMT, NPB,
HAPLN2, LAMTOR4, OR2S2, MCMBP, NISCH, RBM33, SP1, GSDMB, PFDN4, UQCR11, WDR73, KRTAP4-9, TAF1D, SLC3A2, RGPD4, TOR2A, FERMT2, SEPTIN9, XYLT2, ENPP7, GPAT2, ZNF730, KMT2D, RRP36, DEFB129,
AKR1B15, EAF1, CKS2, NDE1, STARD3, PRDX2, TYRO3, UNC50, UFM1, GLRX3, MED7, PLEKHM1, STRIP1, STARD7, PIK3CA, BCAR1, KRTAP10-1, LRRC37A2, SSX5, MIOS, FERMT3, DROSHA, EXOC2, ZNF593, ESCO2,
PAX8, BIRC2, TRAF2, COG7, MALL, CCDC12, MOG, CTDNEP1, RBM10, TSEN34, IMMT, FZR1, ZC3H13, ALDOC, TNPO1, SPAG5, BAP1, PUM1, SOWAHC, PSMG1, MED10, LST1, MZT2A, RICTOR, BAZ1B,
AQP7, NCOA4, ZNF658, SFTA2, PTMS, ARF1, RELA, ACTR1B, CA5A, OTUB1, POGZ, STAG2, TADA2A, ARID2, BET1, SMIM3, RDM1, DYNC1LI2, AHCYL1, GMNN, SNRNP48, LRRC37A3, THOC6, NCDN, PABIR1,
TAFAZZIN, CHTF8, EXOC4
